Transcription factor: ZNF225 (zinc finger protein 225)
Species: Homo sapiens
Database: ChEA3 tissue library, other lower GI
Content: genes co-expressed with the factor in samples of this tissue

Co-expressed genes (300):
RP11-64D22.1, CLHC1, ZNF680, APPBP2, SMC6, KLHDC1, PDE6C, NAA16, HSDL1, THOC2, CARF, TAS2R20, RUFY2, ZNF37BP, ALG10B, AACSP1, ASB4, SUV39H2, MRPL42, ZNF721, SLC25A30, TAS2R14, ZFYVE16, FAM185BP, VNN3P,
SCAF11, AC007000.10, KANSL1L, ZNF252P, RP11-474D14.2, EFCAB7, PCDHB12, KRABD5, RUFY3, ZKSCAN1, ANGEL2, DPY19L2P1, PFN1P2, ZNF542P, ZNF107, CBR4, YIPF6, RP11-192M23.1, WDR5B, MRE11, POLI, ZNF781, BCLAF1, TGDS, RP3-382I10.7,
VCPKMT, GTPBP10, ZNF326, ZNF260, TYW5, TRIM33, ARL6, N4BP2L2, TRMT5, ZNF441, CATSPERE, CEP85L, GNPDA2, MIER1, SEPTIN14, XIAP, CDH12P2, ZNF493, RBAK, KATNBL1, PCDHB14, CTC-493P15.2, ATG4C, ING3, PHF6,
U2SURP, ZNF100, STAM2, AEBP2, TRNT1, CHORDC1, NAALAD2, RFTN2, RP11-526D8.11, GLMN, CRYZP1, ZNF84, AL596220.1, AC026348.1, UBN2, CCDC82, AL354822.1, ELOCP19, AC008914.1, SREK1, FGFR1OP2, RFX3, G2E3, POLG2, INSL4,
DHX36, SLFN12, OXR1, CHIC1, NRG4, METTL4, MTX3, ZNF501, KRR1P1, ZBED8, DYNC2LI1, ACTR6, RBM7, HTRA4, RP11-313J2.1, RNF180, DPY19L1P1, SFPQ, ZFP2, MAP4K3, HOOK3, DDX6, MYNN, RAD50, CLK4,
EXOG, ALG6, NSD3, KLHL7, CACUL1, IFT80, ZNF181, CTDSPL2, B3GALNT1, GGNBP1, SLC68A2P, ERI1, SPATA6, MTERF3, SETDB2, CTD-2623N2.3, ZNF709, PP2D1, PRPF40A, ZNF678, JRKL, ZNF420, ZNF443, ZMYM1, ZNF354C,
ETAA1, USPL1, GEN1, TRUB1, ZNF491, RP13-210D15.8, CCDC117, PHIP, CCNT2, CALM2P2, MYSM1, TIGD7, EMC2, MTMR7, GPR137C, ZNF397, ATRX, ZNF727, TEX35, TRMT13, RP11-586E1.1, WDR35, RBM45, SPRY3, STK3,
PEX3, CD160, RP3-468K18.6, TRAPPC6B, ERGIC2, ZMYM5, SNX14, FRA10AC1, KLHL28, PHTF1, CCNC, ZNF780B, RP11-797H7.1, ZBTB26, ZNF17, SIRT1, CEP135, TRDMT1, BNIP3P17, TUBE1, CDC42, USP45, NUFIP2, TAF1B, ICE2,
ZNF37A, GPR85, TBC1D15, ZNF286A, GTF2H2C_2, ZNF66, ZNF595, THOC1, ZNF10, EIF4EP1, RP11-382D8.3, LECT2, RP11-536L3.4, OR11A1, DUS4L, PNISR, SYCP2, TRIM23, ZPBP2, ZNF25, VN1R83P, ZNF624, TLCD4-RWDD3, MICU3, FAM76B,
RBM26, DCAF17, BNIP3P26, DNAJB14, FPGT, ZNF626, ZNF736, MTF2, SYT15, FRRS1, CCNYL2, DNM1L, ZNF197, ZFP30, BIVM, ZDHHC17, RLIG1, PTAR1, BBIP1, ZNF782, GPALPP1, ZNF248, EFCAB13, ZNF572, PPM1K,
APLF, REST, ZNF799, PIAS2, RPE, E2F6, JMY, TAF1A, ZNF184, GPRASP3, PARPBP, APPL1, ZKSCAN7, TIA1, RP4-800G7.3, ZFP69, ZFP28, CNOT7, ZBTB6, KRR1, RP5-1049G16.4, SLC25A36, NR2C1, ORC2, AC069282.6,
CACNB4, ZFP1, RP11-210N13.1, SLC39A10, PCNX4, AMMECR1, EEF1AKMT2, EIF4E, TLCD5, AC079753.4, GNRH1, TMEM267, CCNJ, PARP11, ZNF117, CERT1, HAUS6, TRIM60P18, PRKAA2, KRABD4, FOXD4L5, ZFP37, PHC3, MSANTD4, ZNF92
